# lymphocyte chemotaxis

Organism: Rattus norvegicus
Source: Gene Ontology annotations
Aspect: biological process
Evidence codes: IDA direct assay; IEA electronic annotation; ISO sequence orthology; ISS sequence or structural similarity

The directed movement of a lymphocyte in response to an external stimulus.

Genes annotated directly (7):
- Adam8 (ADAM metallopeptidase domain 8): involved in, ISO
- Ccl2 (C-C motif chemokine ligand 2): involved in, IDA PMID:11104723
- Ccl3 (C-C motif chemokine ligand 3): involved in, ISS; ISO
- Ccl5 (C-C motif chemokine ligand 5): involved in, IDA PMID:11069838; IDA PMID:11104723
- Cx3cl1 (C-X3-C motif chemokine ligand 1): acts upstream of or within, ISO
- Cxcl16 (C-X-C motif chemokine ligand 16): involved in, IEA
- Gpr15lg (G protein-coupled receptor 15 ligand): involved in, ISS; ISO

Genes annotated directly: involved in, IEA; ISO (4):
- Cklf (chemokine-like factor)
- Cxcl17 (C-X-C motif chemokine ligand 17)
- Gpr25 (G protein-coupled receptor 25)
- Msmp (microseminoprotein, prostate associated)

Further genes annotated to more specific terms (15):
- Ccr2 (C-C motif chemokine receptor 2)
- Ch25h (cholesterol 25-hydroxylase)
- Cxcl10 (C-X-C motif chemokine ligand 10)
- Cxcl11 (C-X-C motif chemokine ligand 11)
- Cxcl12 (C-X-C motif chemokine ligand 12)
- Cxcl13 (C-X-C motif chemokine ligand 13)
- Cxcr3 (C-X-C motif chemokine receptor 3)
- Cyp7b1 (cytochrome P450 family 7 subfamily B member 1)
- Gas6 (growth arrest specific 6)
- Gpr183 (G protein-coupled receptor 183)
- Hsd3b7 (hydroxy-delta-5-steroid dehydrogenase, 3 beta- and steroid delta-isomerase 7)
- Np4 (defensin NP-4 precursor)
- Plec (plectin)
- Slc12a2 (solute carrier family 12 member 2)
- Xcl1 (X-C motif chemokine ligand 1)

Identifier: GO:0048247
Parent terms: is a leukocyte chemotaxis; is a lymphocyte migration
Child terms with annotated genes: lymphocyte chemotaxis across high endothelial venule (1); T cell chemotaxis (11); natural killer cell chemotaxis (1); B cell chemotaxis (5)
